# RP11-661A12.7

Organism: Homo sapiens
Source: miEAA, NPInter mature

microRNAs (23):
- hsa-miR-296-3p
- hsa-miR-320c
- hsa-miR-378f
- hsa-miR-9-5p
- hsa-miR-876-5p
- hsa-miR-4676-3p
- hsa-miR-320b
- hsa-miR-149-3p
- hsa-miR-378a-5p
- hsa-miR-378e
- hsa-miR-216a-3p
- hsa-miR-330-3p
- hsa-miR-378h
- hsa-miR-326
- hsa-miR-320d
- hsa-miR-422a
- hsa-miR-4429
- hsa-miR-6504-3p
- hsa-miR-378d
- hsa-miR-378c
- hsa-miR-3064-3p
- hsa-miR-378b
- hsa-miR-378i
